GO term: phosphatidylcholine transfer activity
Species: Rattus norvegicus
Database: Gene Ontology annotations
Description: Removes phosphatidylcholine from a membrane or a monolayer lipid particle, transports it through the aqueous phase while protected in a hydrophobic pocket, and brings it to an acceptor membrane or lipid particle.
Identifier: GO:0120019
Synonyms: phosphatidylcholine carrier activity
Parent terms: is a phospholipid transfer activity
Aspect: molecular function
Evidence codes: IDA direct assay; IEA electronic annotation; IMP mutant phenotype; ISO sequence orthology; ISS sequence or structural similarity

Genes annotated directly (8):
- Pitpnb (phosphatidylinositol transfer protein, beta): enables, ISS; ISO
- Scp2 (sterol carrier protein 2): enables, IDA PMID:8063752
- Mttp (microsomal triglyceride transfer protein): enables, IMP PMID:16478722; IEA; ISO
- Pltp (phospholipid transfer protein): enables, IEA; ISO
- Stard7 (StAR-related lipid transfer domain containing 7): enables, ISO
- Tmem63b (transmembrane protein 63B): enables, ISO
- Pitpna (phosphatidylinositol transfer protein, alpha): enables, IMP PMID:7568025; ISO
- Abca3 (ATP binding cassette subfamily A member 3): enables, ISS; IEA; ISO
